Transcription factor: PRDM6 (PR/SET domain 6)
Species: Homo sapiens
Database: ChEA3 tissue library, colon
Content: genes co-expressed with the factor in samples of this tissue

Co-expressed genes (300):
RNF150, SCN7A, LONRF2, MAB21L2, LRCH2, PDZRN3, NT5DC3, SMPX, LMO3, SORBS1, PGM5, DPP6, BNC2, MAPK4, KCNMA1, DIP2C, SVIL, CDON, FBXO32, TACR2, PRUNE2, DIXDC1, SETBP1, LMOD1, PRELP,
STAC, HDAC4, ATP1A2, STON1, GTF2A1L, PPP1R12B, PLN, CASQ2, PALLD, FILIP1, TNS1, NIBAN1, MYOCD, DMD, ZCCHC24, MSRB3, FOXP2, HSPB8, SYNM, C3orf70, PDZRN4, ATP2B4, KANK2, ASB5, CACNA1C,
GALNT17, MYLK, NPTX1, MAMDC2, AC013461.1, CSRP1, METTL24, CFL2, CACNA1H, TBC1D1, PTCHD1, CCBE1, ADCY5, ZEB1, ACTG2, EPHA7, RBFOX3, CSPG4, THBS4, CAB39L, OLFML2A, EPHA6, GUCY1B1, MEIS2, FERMT2,
PTGIS, CACNA2D1, RYR3, TMTC2, ROR2, CILP, CAND2, ARHGAP10, FAT4, KIAA0408, TGFBR3, ITGA7, DDR2, CHRDL1, AMOTL1, NECAB1, SLMAP, MEIS1, PDE5A, CNN1, HLF, PRICKLE2, PLCD4, PDLIM3, DLG2,
AKT3, TAGLN, ARHGEF26, RYR2, ASB2, GPRASP1, PGR, STARD13, LDB3, FBXO30, SYNPO2, RAB23, RBPMS, ACTA2, KCNN3, JPH2, STON1-GTF2A1L, SMTN, LPP, MRGPRF, PBX1, DES, STARD9, ANK2, RNF180,
NACC2, POPDC2, SYDE2, PEG3, MYL9, AC005588.2, CLIP4, RPL36P19, LRIG1, BOC, JCAD, SPEG, SSC5D, PBX3, FRY, CAMK2G, PYGO1, MTCL1, IRAG1, ANGPTL1, DSTN, MYH11, NRXN3, ELOBP3, DNAAF9,
PPP1R12A, GUCY1A1, RERG, RSPO2, SLC8A1, POPDC1, KLHL5, FLNC, TACC1, GJC1, AOC3, MESTP1, CSDC2, HAND2, ADAM33, KCNMB1, MXRA7, CAP2, HIPK3, AHNAK2, TMEM35A, PRKCE, AC004076.9, CPXM2, SLIT2,
NFIA, FOXD3, CDH19, LIMS2, FHL1, KCNA2, CPED1, TMOD1, PCDHB10, PCDH7, SLIT3, SHISAL1, PRKG1, SPARCL1, ARHGAP6, ADCYAP1R1, MGP, AKAP6, ITPR1, PLEKHO1, LRFN5, KCNH2, ZFP28, ANTXR2, CROCCP3,
RP11-358D17.1, TSPAN2, ZNF853, NPAS4, ZBTB47, HSPB7, MTURN, REEP1, COL21A1, DGKB, PLCB1, GDF10, RASSF8, ITGA1, TCEAL1, SORBS2, EPM2A, FXYD6, CCDC69, STAB2, TUBE1, FYCO1, THUMPD3P1, WWTR1, RNF217,
TCEAL2, NXPH3, SHMT1P1, LSAMP, BAG2, CTC-359D24.3, MICU3, RP11-130L8.3, ADARB1, SMYD1, MYOM1, CNOT6LP1, RAB9B, MC5R, OR6R2P, SEPHS1P6, SAMD4A, VN1R85P, NPM1P29, DISP1, RP5-892F13.2, PARD3B, EEF1A1P31, RP11-566K19.5, FMN2,
GNAO1, MTND4LP9, ITIH5, PCP4, KCNA5, KLF9, VXN, RP1-27C22.1, PER3, ABCA1, AGTR1, ADH1B, NEXMIF, RP11-315D13.1, PDE3B, ACACB, LAMA2, MORN5, TPM2, TGFB1I1, DNAJB5, SUGT1P1, AC002366.3, BANF1P3, SUMO4,
PLIN4, RBM43, HCFC2, RP11-556G22.1, TPM1, ADAMTS8, BLZF2P, JMY, TRBV26OR9-2, NF1P9, SEMA3C, TENT5B, DENND2B, FAXC, DOK6, PURA, IP6K3, LHCGR, SEMA4C, FLNA, ZNF25, MITF, DPT, EML1, PDK4
